Organism: Homo sapiens
Source: DIANA-TarBase v9 (part 1 of 2)

Genes raised by the microRNA, by pSILAC (28):
NUCB1, ECH1, PPA2, LETM1, MIF, TIMM50, NSDHL, ATP5PO, ATP5F1B, IDI1, TECR, BASP1, PTMS, NUCB2, S100A14, MCCC2, TM7SF2, PTGES2, TMED2, CDH1, PDXDC1, TM9SF3, MRPS9, EPHX1, S100A16,
ACTN1, PRDX3, HACD3

Targets supported by CLASH (15):
- CAPNS1 (calpain small subunit 1)
- FAM50A (family with sequence similarity 50 member A)
- MXRA7 (matrix remodeling associated 7)
- MYO1D (myosin ID)
- NDST1 (N-deacetylase and N-sulfotransferase 1)
- NDUFS6 (NADH:ubiquinone oxidoreductase subunit S6)
- NT5C3B (5'-nucleotidase, cytosolic IIIB)
- NUCLEOLIN (nucleolin multifunctional protein)
- PEG10 (paternally expressed 10)
- POLR2C (RNA polymerase II subunit C)
- RPL9 (ribosomal protein L9)
- SEMA4C (semaphorin 4C)
- TEAD2 (TEA domain transcription factor 2)
- TXNL4A (thioredoxin like 4A)
- YIPF5 (Yip1 domain family member 5)

Targets supported by CLASH, HITS-CLIP (3):
MARK2 NUP214 USP24

Targets supported by CLASH, HITS-CLIP, PAR-CLIP (2):
- CTDSPL2 (CTD small phosphatase like 2)
- LCOR (ligand dependent nuclear receptor corepressor)

Targets supported by CLASH, HITS-CLIP, PAR-CLIP, RNA-Seq (1):
- LMNB2 (lamin B2)

Targets supported by CLASH, HITS-CLIP, RNA-Seq (1):
TRAK2

Targets supported by CLASH, PAR-CLIP (3):
RPL27A, BCL9L, SNRK

Targets supported by CLASH, PAR-CLIP, qCLASH (1):
- MAZ (MYC associated zinc finger protein)

Targets supported by CLASH, RNA-Seq (1):
- AGO1 (argonaute RISC component 1)

Targets supported by CLASH, qCLASH (2):
- ABT1 (activator of basal transcription 1)
- PGAM1 (phosphoglycerate mutase 1)

Targets supported by Chimeric fragments (2):
PI4KB, RNF145

Targets supported by Chimeric fragments, HITS-CLIP (1):
ZNF711

Targets supported by Chimeric fragments, HITS-CLIP, Luciferase Reporter Assay, Microarrays, Other, PAR-CLIP, RNA-Seq, Western Blot, qCLASH, qPCR (1):
- CCND1 (cyclin D1)

Targets supported by Chimeric fragments, HITS-CLIP, Microarrays, PAR-CLIP, RNA-Seq (1):
- STMN1 (stathmin 1)

Targets supported by Chimeric fragments, HITS-CLIP, Microarrays, PAR-CLIP, RNA-Seq, qCLASH (1):
ABI2

Targets supported by Chimeric fragments, HITS-CLIP, PAR-CLIP (4):
CCNT2, DAZAP1, CARF, CSTF1

Targets supported by Chimeric fragments, HITS-CLIP, PAR-CLIP, RNA-Seq, qCLASH (1):
- PMAIP1 (phorbol-12-myristate-13-acetate-induced protein 1)

Targets supported by Chimeric fragments, HITS-CLIP, PAR-CLIP, qCLASH (1):
- CPSF6 (cleavage and polyadenylation specific factor 6)

Targets supported by Chimeric fragments, PAR-CLIP, RNA-Seq (1):
- ZMAT3 (zinc finger matrin-type 3)

Targets supported by Chimeric fragments, RNA-Seq (2):
TBX3, ERMP1

Targets supported by Chimeric fragments, qCLASH (1):
- SDE2 (spliceosome associated SDE2)

Targets supported by HITS-CLIP (1534):
HTT, ABI3BP, ATP5MC3, HSP90B1, TCN2, INTS2, YTHDC2, EAF1, CAP1, PPP5C, PPP2R5C, MAP3K11, EHD4, DDHD1, KLHL25, POC1B, GPSM2, FAM161A, ADGRB3, ETF1, USP40, HES1, CBX5, ZNF350, SORT1,
UBR2, PCSK1N, XIRP1, CHD7, NRXN3, EPHB4, UBE4A, ZNF280D, CLIP1, IFT88, UGGT1, PRDM2, DPAGT1, ENSG00000282034, PHF12, ATPSCKMT, SNX4, TNFSF15, SPTBN4, NGEF, ZWILCH, TMX3, SLC2A13, ZNF106, CDYL2,
TRIM27, CLSTN2, CNOT1, GRIK3, GLOD4, GPR180, NUP133, AP4E1, TMF1, NFASC, PTBP3, DLK2, USF1, SLIT3, B4GALT6, NAA35, RNF5, ATXN2, CHD6, DLG2, CLPTM1L, MSI2, PWP2, RPS7, SMIM43,
TMEM69, ZNF32, APBB1, IFI27L2, HIC2, JARID2, ODC1, HLA-DQB1, TFRC, PCDH9, PSMC2, CHMP7, EIF4G3, ENSG00000285238, EEIG1, ENSG00000256206, NEFM, AGR2, MMP17, AP3B1, EPHA4, KCNA6, FBXW7, PPP2R5D, RBM15,
ENSG00000281938, IRF2BP2, PAN3, CBLL1, TOM1L1, PRDX1, TRIM24, GABBR2, CEP85L, ARL8B, KHK, NCOA3, EPB41L2, ZC3H6, LOXL4, METTL2A, MRPS18A, TRIM26, HIP1, POGZ, EPS15L1, EN2, MBTD1, SLC24A2, MBP,
GNAO1, SVIL, HACL2, ZSWIM3, NAA15, ENSG00000285130, ATP6V0A2, LRFN4, RPN1, RAB3GAP2, MYLIP, NPAS3, ZFYVE9, GAS7, ZNF687, KCTD15, BRAF, TMOD2, FAM221A, STAT6, TFG, MYCN, TBC1D30, DFFA, SHC3,
WDR20, TECPR1, PNMA2, ACTN2, PARD3, CANT1, ABHD8, GRHL1, LYPLA1, TOP2B, LIMCH1, MYO5B, RFXAP, FAM199X, MMP14, RAB7A, EFNA1, CLASRP, PCNX1, PCDHB13, CSE1L, TNS1, GRIN1, TIPARP, CARS1,
TAF15, ENSG00000288710, CASTOR2, VPS16, PCDH11Y, RNF152, GPRASP1, UBXN10, MTA3, CYBRD1, SLC29A2, MSH3, CDKL2, TBR1, SLC7A2, SORD, BLVRA, BRPF1, ERBB4, ENSG00000284292, ZNF136, GNA13, NFATC3, GARNL3, THRAP3,
ERGIC2, SEH1L, NRF1, ABHD18, POLDIP3, ALB, PKIA, AKAP6, KCNJ9, PEX5L, ARIH1, JMY, DRP2, HNRNPA1, MAU2, KIF3B, TENT2, SMARCC1, KIFC1, FBXL16, NR3C1, PKP4, AKAP9, ACSL6, TTC19,
HNRNPA1L3, SMCHD1, ADCK2, MAIP1, PHC3, AP2A2, TOMM70, SLC9A7, TBC1D23, BOC, TXLNB, ATRNL1, ENSG00000289517, OSTC, VPS26B, ZGPAT, IFT20, PHF20, MGAT5B, SLC45A4, SH2B3, RAB2A, YTHDC1, VPS13D, PHGDH,
LAMTOR1, NUP107, SORCS1, TMEM161B, MPC2, EIF3B, GALC, TMEM263, SF3A1, ATL1, LAMB2, WIPI2, PHB1, CDYL, ARPC1A, CDC37L1, SLC35B4, TBCK, HARS1, ZDHHC6, CBFA2T2, MAGEE1, DCUN1D2, CAMTA1, MDH2,
DOK6, WDFY3, ENSG00000258064, PDCD6IP, FAM181B, SCO1, SRSF9, ENSG00000266302, BRME1, HYAL2, TSNAX, GREB1, PPP1R16B, ENSG00000268193, SRSF8, NEURL4, TMEM178B, FAM216A, NCAM1, NAPB, QSOX2, SUGP2, PGM5, RPS6KA5, MTM1,
NANS, CDK10, LRRC49, SIRT5, HERPUD1, VASH1, CARMIL1, CDK11B, PPP1R18, YEATS2, KIAA2013, NUBP1, TOMM6, MTUS1, NELL1, AKAP1, UBQLN1, LDLRAD4, SETD5, B4GALT2, S100PBP, CKM, PHKG2, POLH, APMAP,
CNOT8, TENT5C, XRCC1, EPC2, EFR3B, MATR3, ZBTB34, CTRB1, SDHA, TAF2, HADHA, GRIN2B, VLDLR, DVL3, ATG10, GAB1, TAF1B, ZC3HAV1L, CPED1, XPO6, FCGBP, EZH1, DDX3Y, OSBPL1A, PACSIN3,
NKAP, PSKH1, CLIP3, KDM5A, BBS1, PDAP1, VTI1B, HSPA4L, SLC20A2, OCRL, NES, SNX11, SLC6A1, GTF2H1, SDK2, PML, FBXO38, ERH, PSAP, DPH7, BROX, NRIP2, GABRD, HOOK1, CLASP1,
DHDDS, ENSG00000197991, HMG20A, DNM1L, CPT1B, CAMKV, RREB1, PGM1, LRP1B, FBXL5, PHF2, MFN1, SGIP1, RASL11B, PECR, ENSG00000290315, MEIS2, HNRNPA2B1, MKKS, HBS1L, NR3C2, ANGPTL4, ANKRD36, ANK3, GPATCH8,
CFAP43, STEEP1, PPP2R2A, ANKRD33B, GFAP, RAB6B, DERPC, MYO1B, DGKE, BRD3, SF1, MYH11, ABHD14B, DGKB, TTC28, SIK2, CPM, SSH2, RSPRY1, PREX1, CADPS2, ARID2, XRN1, ATG14, DNAH3,
MIEN1, SYP, ATP6V0A1, PARN, FARP1, C17orf113, PEAK1, PSD4, INPP5B, ENSG00000285779, HP1BP3, TOX3, THNSL2, SPATA20, RPL14, CWF19L2, TENM3, ABHD16A, ENSG00000288674, TEX2, KCNQ3, MAP2K4, PPTC7, TTBK2, CPTP,
TIMM8A, MRPS22, ATG9B, SELENBP1, MEAF6, TIGD1, ATL3, DCAF17, VCP, DTX4, NANP, ZNF26, VPS8, BTAF1, DYSF, EHF, EXOC7, PKN2, BTBD8, AIF1L, MLLT6, RNF25, DEF8, AFF1, ADGRV1,
ZNF664, ZNF236, PKD2, IVNS1ABP, RICTOR, COL6A1, EHD1, CUL2, N4BP2, SSBP2, DEPDC5, LIMS1, LOC128071544, PDE3B, COL7A1, NGLY1, NCAPD3, ZSWIM9, ABCC3, PPM1K, LRRK2, SH3PXD2A, PORCN, SYT14, NUP98,
ZNRF1, GNB1L, HOMER1, GNE, MYLK3, RANBP2, SYN3, ARHGEF40, SNRPN, PADI2, ARMC9, SUFU, HIVEP2, RALGDS, BECN1, KDM7A, NCALD, C12orf43, KCNH8, H2AX, PCDH20, ALAS1, GRM1, LRRC42, BAZ2B,
SIVA1, NCBP3, PCDH7, ENSG00000264187, PPARA, HEATR5A, CCDC180, L3MBTL3, PARP6, ENSG00000288684, PDE1C, SLC24A4, HEMK1, EIF5, CUL4A, PC, SRP54, CELSR2, FOXN3, C1QC, RRAGD, SPIDR, IRAG2, TRAK1, ANKRD50,
IBTK, ADCYAP1R1, HADHB, PIGG, CYCS, XIAP, RNF180, ENSG00000288698, FLCN, GIT2, ASPH, TRIOBP, TSPYL5, ENSG00000285897, ABCC1, ACSL4, MLXIP, NRAS, ING4, AP1G1, CLPX, CTNND2, NAV1, XPOT, TUBG2,
NOP56, XKR4, CRISPLD2, MOBP, FRY, TUBB3, GGA2, PTCD2, KMT2A, GRIA2, RAPGEF5, YWHAG, MID2, HARS2, DAPK1, PTGS2, AFDN, EFR3A, MYO5C, ENSG00000288637, HTATIP2, TSC1, GPR26, RABGGTA, UBE2V2,
AVPI1, BLOC1S1, WAC, MANSC1, KLHL11, GRHPR, BCR, GRB7, RAB4B-EGLN2, CDKAL1, ITGB5, TOM1L2, ZRANB3, CDIPT, OMD, GGA1, CCDC88C, RFX3, TARS1, MDM4, EXD2, ENSG00000290230, RAI14, KPTN, PPIL6,
SCN1A, DNAJC13, FAR2, ZNF276, CDC45, PCDHGC3, ZNF532, TULP4, GPR137C, KALRN, UTP14C, ENSG00000286239, NOL4, ADARB2, OSBPL3, SLC23A2, WNK3, GLI1, FRK, H2AC12, SORCS3, ENSG00000285816, SLC41A3, CACNB4, BCL6,
PPFIA2, SYT16, CCNK, ANKRD12, CBR4, SYNC, KIAA1549L, ENSG00000288591, LHFPL4, DLAT, CIAO1, ENSG00000261147, SYNGAP1, ANAPC7, AL590560.2, PLAGL1, VPS18, BRSK1, POLR3A, SRA1, ENO2, IRF6, PDCD6-AHRR, CLASP2, SMARCA2,
ST3GAL6, BZW2, TTC7B, TRIM32, SLC7A14, ETFA, PLEKHG1, DENND3, SMARCB1, SEPTIN7, SLC25A1, CCT4, SPTBN2, FBXO42, CTSL, LGI1, MRFAP1L1, PSD2, PVR, PLEKHA6, FAT3, NNT, VPS13C, HAUS6, TPT1,
ZC3H11B, MRPL20, HMCN1, ST6GALNAC3, SUGT1, KLF12, PRICKLE2, MAPK14, PPARD, TMEM63A, MAPK8IP2, RBBP9, NAPG, CHD9, GUCD1, HS6ST3, SECISBP2L, SOWAHB, LYNX1, TMEM183A, ZNF765, SLC2A12, PBRM1, MET, RGS7,
OSBPL6, SURF4, HIPK3, ALG3, GDA, MRPL22, DES, MFHAS1, AHRR, ADAMTS1, ARMCX5, TMEM131, STMN2, PPP2CB, ENOPH1, FAIM2, ZFAND5, MYO5A, ENSG00000284431, ACTR8, TTI1, OGDH, MRPL43, TIMCC, PHKA2,
BCL9, RANBP17, IPO5, REV3L, FBXO16, RABGAP1, CCDC149, RNF141, PIGS, ENSG00000196826, UPRT, SPTSSA, CHCHD5, B3GALNT1, FMO5, VASH2, ZC3H7A, GDF11, NAA80, LILRA6, ANAPC11, MARK3, MDN1, OPA1, ADAM10,
PLPPR5, GCC2, TRAF6, NCOA4, AP1M2, USP28, SOS2, TSHZ2, SUPT6H, MME, ETV1, CCDC47, XBP1, PITPNC1, GNPTAB, TLE4, EIF4H, MAGEF1, TOB2, NNAT, L1CAM, NFS1, C11orf68, SURF1, MYO18A,
TP53BP1, KIF5A, DDX17, TPX2, CCDC90B, AFTPH, SF3B3, KTN1, PABPC4L, LGALS3BP, RBFOX1, DMXL1, PNISR, ZZZ3, FBN1, NIPAL3, GABPB2, SCCPDH, PTPN21, GATAD2B, ZNF652, CTSF, USP9X, SCN2A, SGTB,
MAN2A1, TMEM151A, TASOR, TTN, NRXN1, IFT172, SPINDOC, BID, FAM120A, GATB, TLN1, CERS1, SNUPN, E2F8, ENSG00000286001, INTS8, ARRDC4, MAN1A2, CEP68, SLC7A11, ZFHX3, KCNH2, KIAA1671, MX1, TSPAN17,
RUNX1T1, EGR3, PRR13, SLC31A1, NSFL1C, ATP10D, CRTAC1, TTLL4, TANK, SYT13, NEDD9, DPYSL5, RYR2, HAP1, AKAP13, KIT, ZW10, GPNMB, RPAP2, ARHGAP32, FAM219B, CACFD1, ST8SIA4, RNF144B, PRKG1,
PLEKHH1, BRF1, PDIA6, DIS3L2, GLCE, ANKRD34A, DCAF12, PYCR3, CNOT3, VAT1, NIPSNAP1, ANKS3, DUSP18, PRR15L, CD83, EML6, RPS6KB1, CD46, GPRASP2, ZBTB18, GPRC5B, NWD1, RAD54L2, CHGA, TMEM150C,
TMEM8B, FRRS1L, TACR1, HBEGF, SLC27A3, ARSA, ENSG00000288725, BRD1, DENND4A, USP32, DBN1, SH3BP5, FLRT3, GAPVD1, STX7, SOX9, CA11, ST6GAL2, DIP2A, ARHGEF11, ENSG00000258465, LMO7, PDIK1L, POLR1A, WDR75,
TBL3, EDC4, IPO7, CUL3, DNHD1, ASTN2, KLHL24, LYSMD2, POLR2B, NUP54, USP45, PLA2G12B, SGPP1, CXXC5, LAMA1, SARS1, KCNC2, ROCK1, IARS2, APBB2, SIDT1, GLG1, PEX5, TET3, ITGA1,
GPSM1, INAVA, NUDT12, CRELD1, SLC31A2, PRLR, PIGN, CHRNB1, SCAPER, TAF6L, ENSG00000280893, KAT6B, GLCCI1, STRBP, RAD23B, HTR2A, THOC5, DIAPH1, PDHB, CECR2, ATP9B, LRRC8E, COL14A1, PER2, C1orf159,
NCOA6, CFH, BBS7, MYT1L, DST, THSD7A, ME3, TMEM168, MBD6, GAN, GON4L, SLX4, MYO9A, MAPT, SEC24A, SMC3, SLC66A3, KIF13A, KCNQ5, RBM47, C12orf56, WDR5B, DDR2, UBQLN2, FMN2,
CELSR3, UNC80, SH3RF3, SETD2, SLC40A1, HECTD4, DNAJA1, RBFOX3, TMEM25, RAD51C, TMED7-TICAM2, H2BC21, PHC2, RFX4, AKAP11, ST8SIA3, PXK, PBX1, LSM11, KIF3C, TCF4, VCAN, DRC9, TTC33, GLRB,
SLC38A10, CYRIB, GART, MLIP, FEM1C, TNKS2, MAST1, BDP1, SLC35F3, GRID2, ATP13A1, ATP1B3, CGNL1, QRICH1, PGK1, PACS1, CMBL, SULT4A1, ARL4C, UBR1, ACP1, DIDO1, PCCA, TUBGCP4, TRANK1,
TYW1, ZFYVE1, CCPG1, CYB561, BAG2, ABCB1, TMED7, ANAPC4, CUL7, MAPK8IP3, SPECC1, OBSCN, FBLN2, FRMD3, PSD, BCAS2, TNFRSF1B, MED6, SPRYD3, OSBPL10, PRKCE, LLGL1, NLE1, NAA25, GPR139,
HUNK, C1orf50, TGFBRAP1, ENSG00000289697, PIP4K2B, GPR27, MAGI2, USP9Y, CMTR1, ITGB8, ST8SIA2, HERC4, MLH1, GABRB2, SRP68, KLHL36, BCOR, ATRN, ATRX, CBX2, GALNT13, ARID4A, NIBAN2, GIGYF2, GABRB3,
ABCB8, ANAPC2, NT5C1A, EML5, PLXNB1, STX1B, ENSG00000214265, RFK, NUDT14, PAFAH2, MYADML2, DCAF5, TRPM3, CACNG8, MLC1, SCG2, NUDT19, MSANTD7, FBXO11, STC2, THOC2, SIGLEC9, UBA5, CERK, AGBL4,
AASDHPPT, ZFYVE26, FTO, GHITM, COL4A2, LRBA, ITSN2, IL17RD, KIAA0930, IARS1, FGF1, TOX4, ENSG00000288550, TDRD7, AUTS2, SERPINB1, KLHL1, ZNF709, EYA3, VCPIP1, KSR2, TRMT2A, ASCC2, BZW1, CREB3L4,
TXN2, CAMSAP1, RALGPS1, VPS13B, POC1A, SHANK3, FREM2, TANC1, SCN3A, ANKRD26, EPN3, PAPPA, RUBCN, DENND5A, SACM1L, BMF, AP3M2, ETNPPL, PALS1, HPCAL4, RNF217, QTMAN, CACNA2D1, ARRDC1, PHF21A,
METTL8, ZKSCAN8, MACF1, SEC24B, ENSG00000256646, EIF3L, WNK1, SENP3, ITSN1, AJAP1, FUT9, ELMOD2, KHNYN, GRAMD1B, CNOT11, HGS, WDR7, DPP8, SNAP47, ENSG00000256349, EHD2, IGHMBP2, TSG101, GPR158, NEIL3,
CEP350, ELOVL6, RBM14-RBM4, SEMA7A, PPP1R9A, NPM1, FBXO22, DNAJC10, MARVELD1, BIN1, CPSF2, ZRANB2, EGLN2, WDFY2, AFF2, CPEB2, DPY19L3, VSIG8, APPBP2, TMEM144, USP19, GRN, SH3GLB2, ZBTB22, SENP3-EIF4A1,
FBXL17, GRK5, CCDC17, YWHAB, UBE2K, OTULIN, FAU, HIKESHI, RFT1, MAP3K21, SYNE1, TM7SF3, SKIC8, FAR1, UBE2Q2, QSOX1, TRPC1, RBM23, SIN3B, ULK4, MIGA1, INPP5F, HAUS2, RBM19, STX6,
TVP23B, SRBD1, GLRX3, AKR7A2, NISCH, ADCY2, FOXRED2, VMA21, COPB1, DLST, INSR, BANF1, SEL1L3, SESTD1, TBL2, BICD1, CALCOCO1, SEMA6C, FRMD5, SPTAN1, ENSG00000290146, SLC25A17, EIF5B, SMU1, CSF1R,
MTMR9, DLG3, TM2D2, TBL1X, WDHD1, ENSG00000283149, EXOC1, KIF3A, CREG2, ELOVL7, PEG3, SPG21, CRACDL, AP2B1, ABHD17B, C1QTNF4, SYNM, ENSG00000288520, TRPM2, PLP1, BBS2, TNR, UBR3, CKAP5, SLK,
COPB2, TPP2, ENSG00000258311, DICER1, TRIM11, RELN, MGAT2, ANKRD61, FAABTP, ZBED4, MACC1, TUBB2A, MLH3, ALOX5, HOMER3, SPECC1L-ADORA2A, ITGB4, BCL2L1, UNC13C, SLC6A6, SH2B1, VEZF1, FMN1, TTLL12, MXRA5,
ENSG00000284776, TSC22D2, UBE2T, PRKAG1, INTS14, THADA, CNTNAP1, C7orf25, ANK2, MMP16, EPN2, LMAN1, TPK1, UNC13B, BCL11B, OXSM, CYP2U1, BAALC, TSTD2, NDUFAF2, ZNF71, SMAD5, UQCC2, CCNB1, CNTNAP2,
KMT5B, DNAJB11, SYN1, TMEM106C, TMED8, OSBPL2, PLA2G6, RTL5, MYH15, ASXL2, ATF2, ELP1, DHRS13, LARP1B, TPR, ACBD3, BSN, ATXN7L3B, DNAJC5, GABRA3, MTOR, KHDRBS3, GGA3, UGGT2, REPS2,
RIC8A, MAP3K1, CNTN1, HDAC4, HSPA12B, IRGQ, ANKHD1, ZNF317, SLC6A7, SART3, NBAS, DUSP19, PTEN, DLG4, KIAA0825, BCL2L2, TMLHE, PTPMT1, PRKAB1, RBM12B, LRRC8B, POU6F2, ARMCX1, USP27X, GRIN2A,
DLC1, PPIL4, ARSD, ENSG00000258830, WRAP73, ZNF181, C6orf132, STT3B, NABP1, MAPKBP1, CKMT2, MFF, DNAI4, PARG, APC2, SMARCD1, WIPF2, ZDHHC2, BACE1, SLC12A6, ARHGAP11A-SCG5, ATXN7L1, FBXO4, ALDH2, LRTM2,
PURB, COQ7, PDCD4, CCDC126, HK1, NEK10, ENSG00000268279, STAB1, AGO3, NXPE3, SETX, SEPHS2, PSMB7, PPP1CB, RIMS4, BRCA2, LDLRAP1, SNED1, USP33, ENSG00000281348, CLSPN, CAND1, CSAD, MICAL3, CEMIP,
RELCH, USP13, SALL2, MAP9, BTG3, IGSF9B, UROD, ATP6V1G1, LRRC20, UBE2M, ACKR1, ENSG00000124593, WDR47, ATP11A, SGSM3, UNC5A, CENPO, PDCD11, SNURF, FBXL20, MAST4, DYNC1I1, SRRM3, DLGAP4, CNKSR3,
RNF146, SYTL5, SUCLG1, CACUL1, PRR36, POLG, SNX24, SNRPF, GABRA2, SUPT20H, CTIF, MAPKAPK3, FSD1L, CENPT, TYK2, GTF3C5, TMEM131L, B4GALNT3, SPG11, CCDC170, HYCC2, ARPP21, PSAT1, CPNE6, AGPAT3,
SYNPO2, NRARP, SOBP, TMEM145, PPP1R10, GFM1, RUNDC3B, ANKRD36C, AGAP1, ZNF805, AGPAT4, PANK3, CCDC144A, VWF, STX5, DNAJC27, YKT6, ZKSCAN5, EME1, SLC25A36, ATP6V1G2-DDX39B, CSPG5, DOCK7, ANKHD1-EIF4EBP3, NNMT,
IQGAP3, ZCCHC7, RBBP7, ARC, APC, COL3A1, ENSG00000273025, DENND4C, ANXA6

Targets supported by HITS-CLIP, Luciferase Reporter Assay (1):
- ESR1 (estrogen receptor 1)

Targets supported by HITS-CLIP, Luciferase Reporter Assay, Microarrays, PAR-CLIP, RNA-Seq (1):
- KRAS (KRas proto-oncogene, GTPase)

Targets supported by HITS-CLIP, Luciferase Reporter Assay, PAR-CLIP, RNA-Seq, Western Blot (1):
- PLAU (plasminogen activator, urokinase)

Targets supported by HITS-CLIP, Luciferase Reporter Assay, PAR-CLIP, RNA-Seq, pSILAC (1):
YWHAZ

Targets supported by HITS-CLIP, Microarrays (23):
BMAL2, BORA, BRCA1, C1QTNF2, CDC25A, CDCA2, CEP41, DNMT3A, EFHD1, ESPL1, EXO1, HACE1, HHAT, KBTBD11, KMT5A, MSH6, MYLK, NSD2, PLXNC1, RBM8A, TBC1D1, TICRR, ZNF618

Targets supported by HITS-CLIP, Microarrays, PAR-CLIP (6):
- CDK1 (cyclin dependent kinase 1)
- CCDC28A (coiled-coil domain containing 28A)
- ARHGAP11A (Rho GTPase activating protein 11A)
- HELLS (helicase, lymphoid specific)
- MAPK8 (mitogen-activated protein kinase 8)
- ZBTB5 (zinc finger and BTB domain containing 5)

Targets supported by HITS-CLIP, Microarrays, PAR-CLIP, RNA-Seq (11):
CNOT6 LPCAT1 SEC61A1 SLC25A15 STARD7 SPRING1 ELK3 CDK6 CDC20 CLSTN1 MSANTD3

Targets supported by HITS-CLIP, Microarrays, PAR-CLIP, RNA-Seq, qCLASH (5):
MCL1 RBBP5 RUSC1 SESN2 SLC7A5

Targets supported by HITS-CLIP, Microarrays, PAR-CLIP, pSILAC (1):
MCM7

Targets supported by HITS-CLIP, Microarrays, RNA-Seq (19):
AIMP2, SEC31A, PRNP, HYOU1, JADE3, SULF2, RSF1, CDC42EP4, MRPL42, AGPAT1, CTDSP2, PDXP, KIF1B, PHF19, TNFRSF21, PSRC1, LRRC8A, ARHGAP19, SELENON

Targets supported by HITS-CLIP, Microarrays, RNA-Seq, pSILAC (1):
VAMP8

Targets supported by HITS-CLIP, Microarrays, pSILAC (3):
FEN1, MCM5, MCM6

Targets supported by HITS-CLIP, Microarrays, qCLASH (1):
- WDR62 (WD repeat domain 62)

Targets supported by HITS-CLIP, PAR-CLIP (401):
SLC35E3, DDX6, ANGEL2, SHC1, NUMA1, HOXB13, SEC23B, ASH1L, TBCD, NCS1, MCMBP, DYRK1A, UBN1, CHD1, NUFIP2, ZFC3H1, CEP250, SET, ZNF644, GOLGA3, PPP4R3A, SLC30A6, DYRK2, SRCAP, MAST2,
TRPS1, MRPL10, GOLGB1, NR2F1, SHROOM2, EPG5, CLEC2D, NKTR, KLF3, ADPGK, C1orf122, ATP6V1A, PPDPF, NOMO2, MYO1C, FGFRL1, TUBGCP2, UBN2, STX12, TMEM132A, ZCCHC14, SCO2, SYMPK, CLTC, ENAH,
NRBP1, ZFAND3, EMSY, ADCY1, NFIC, BLTP1, GPR107, PJA1, ENSG00000285304, SMCR8, MYOF, TRIM23, PKM, PURA, BSG, ABCA3, SIAH1, HCFC1, UBE2I, SPEN, AP2A1, SRGAP3, R3HDM2, PLEKHA1, ESYT1,
TYRO3, SBNO2, MCM3AP, RNF19A, TAX1BP1, HIP1R, SETD1A, RFC1, ADNP, XPO7, WDR74, SPDEF, TSPYL2, ASXL1, CSDE1, PPP3CA, NKRF, CALR, EIF4A1, MYCBP2, OGA, PER3, AKAP8L, HIPK1, RACK1,
MGA, CCP110, PTPN23, RSL1D1, PSMD2, MTARC1, FAM222B, CCND2, CMYA5, GMFB, CD2BP2, G3BP1, CALU, SLC25A44, PRMT2IP, ARFGAP2, RBM22, NFE2L1, PLOD3, BIRC6, MYH9, NELFE, ZNF148, CASZ1, SP4,
SPATS2L, RAB5A, SYT1, GNB1, GIGYF1, PPP1R15B, MED13L, DDI2, IGF2BP2, GTF2I, SLC2A4RG, PCM1, LTN1, DDX5, TAOK2, BCL2L11, RALGAPB, BCL2L13, LRRC8D, PIK3CA, GTF3C4, STK40, SPRY4, ELFN2, UBE3A,
UBR4, PIAS2, CHD4, KARS1, SRSF2, SIN3A, PPIF, AMMECR1L, RBM14, ARRB1, NFYA, GOLM2, USP11, RAB5C, AHNAK2, EMG1, COQ8A, PCDH1, PTAR1, NUMB, PTPRE, ADAR, COASY, JAG2, FXR2,
RNFT2, DYNC1LI2, PRPF8, ZNF592, TIA1, PSMA1, ZBTB10, CAMSAP2, DEK, MAP3K3, LARP1, PLXNB2, SLC11A2, ENSG00000285253, LARP4, TMTC2, ADK, DNAJB1, FLI1, FOSL2, SRPK1, ZDHHC5, ZNFX1, PSMB4, ILRUN,
TAOK1, ZBTB6, TOP1, ZC3H4, AKAP10, NDUFS1, DSP, ZNF608, KBTBD7, ZKSCAN1, ZNF609, H1-0, DR1, HCLS1, MARF1, KMT2D, QSER1, SLC27A4, ELAVL1, HSD17B12, STX16, LARP4B, AHDC1, CALM1, PSMB3,
BRD4, INO80D, SNX27, RABEPK, USP10, PUF60, SMG1, RORB, ZNF292, SLC5A3, USP1, TMEM245, MTO1, SEPTIN8, TIMP2, ARHGAP35, ETNK1, ARID1A, EXOSC3, USO1, GOLGA7, PAGR1, GPAA1, PHF8, SLC39A6,
HUWE1, HNRNPC, FNIP2, UHRF2, NR2F2, VPS26A, HK2, SACK1H, CHCHD10, DHRS3, SPRYD4, UBA7, KDM2A, CTC1, CLIC1, MAP4, FOXC1, MKNK2, IBA57, NRIP1, ANXA7, SLC39A1, GBA2, CPD, PI4KA,
RSRC2, SNRNP200, RPS29, UTP15, ORAI3, GARRE1, VIRMA, AFAP1, EWSR1, MNT, AP3S2, DCAF8, SMG6, UPF2, NFE2L2, ADD1, TAB2, PHF6, PRDX5, ESS2, ANKIB1, RAF1, SCAF4, BPTF, PAFAH1B1,
PLEC, SRRM2, SPCS3, HSP90AA1, ZNF710, MAP1A, ACVR2B, TRUB1, SFT2D2, STARD3NL, MAST3, WASL, TP53INP1, CLCN3, CREBRF, PHF3, KDM6A, AGO2, FAM171A1, MADD, SLC25A28, DTD1, TRIM62, ACACA, PI4K2A,
USP42, RPS21, XPR1, CASC3, EEF2K, WIZ, SAFB2, CDCA8, AP3M1, TOMM40, RRP1B, SEC16A, CWC27, POU2F1, IGF2R, DYNLL2, MSANTD2, TLCD5, ANLN, SLC35A4, CREBBP, THOP1, VAPB, ATXN1L, DCUN1D1,
ANKS1A, PDZD8, FBXO30, YIPF3, KPNB1, SLC7A1, MRPS18B, SEC24C, JADE2, LUC7L3, UBE2S, DNM2, PROSER1, DYNC1H1, GPX8, PUM1, SMC1A, ZNF507, CIC, RNF157, EPRS1, ATP6V0E1, SLC16A6, ACIN1, CDC5L,
UBA6, COG4, WWP2, EIF4G2, MED13, GNAS, FASTKD5, BLTP2, GALNT2, HERC1, MORF4L2, FKBP4, TRIM36, TBC1D2B, TCF20, CTNNB1, ANKRD11, FNDC3B, SPATA7, CTCF, PDS5B, UGP2, ZMYM2, URI1, SF3B2,
VPS37B

Targets supported by HITS-CLIP, PAR-CLIP, RNA-Seq (111):
AFF4, ALG2, ANKRD44, AP2M1, ARAP2, ARHGEF18, ARNT, ATP5PB, C5orf22, CBX6, CCNY, CDC50A, CHPF, CHTF8, CNBP, COPS3, CRKL, DCTN5, DDR1, DHX40, DUSP5, EFNB2, EIF2AK1, EIF4E2, ENTPD4,
EP300, ERBIN, ETS1, FAM168B, FAT1, FLNC, GFPT1, GIT1, GNL3L, GPRC5A, HSPG2, IGF1R, IRS1, JAG1, KANK2, KRT80, LAMC1, LDLR, LPP, LTBP1, MAP1B, MAP7D1, MBD3, MCFD2, MFN2,
MPRIP, MTCH2, MTCL2, MTSS2, NF1, NOTCH1, NSD1, NSF, NUCKS1, NUDT21, OLFM1, PALLD, PCBP1, PDLIM7, PDPK1, PGRMC1, PHF10, PITHD1, POM121C, PRKACB, PRKCA, PRR14L, PTPRJ, RAB5B, RBFOX2,
RBM10, RC3H2, RRAS2, RUSC2, SACK1B, SCD, SCP2, SDC1, SENP5, SGMS1, SINHCAF, SLC30A1, SMG5, SMIM13, SMIM14, SPECC1L, SPOPL, SPPL3, SUPT4H1, TANC2, TBL1XR1, TGOLN2, TM4SF1, TMEM33, TMEM43,
TNPO1, TPP1, TTPAL, TWF1, TXNIP, UNC119B, WDR5, WSB2, YRDC, ZC3H7B, ZDHHC18

Targets supported by HITS-CLIP, PAR-CLIP, RNA-Seq, pSILAC (1):
- HACD2 (3-hydroxyacyl-CoA dehydratase 2)

Targets supported by HITS-CLIP, PAR-CLIP, RNA-Seq, qCLASH (20):
ABL2 ARPC2 BHLHE40 CEP170B DLG1 FLNA GLYR1 KIRREL1 LAMA5 MDM2 MOCOS NOTCH2 NT5E PITPNA PPP1R12A PRRC2A SH3GL1 SON SYNRG THBS1

Targets supported by HITS-CLIP, PAR-CLIP, pSILAC (3):
CDC37, HSP90AB1, NCAPD2

Targets supported by HITS-CLIP, PAR-CLIP, qCLASH (31):
KHSRP, PPRC1, TKT, ACTN4, DCP2, HIPK2, HIF1AN, RPS3, BAZ2A, SENP2, TMED10, U2AF2, KDM3B, SLC19A2, AKAP12, EEF2, G6PD, HSPA8, RIPK2, AP4B1, HNRNPDL, H2AZ2, PRKDC, TCF7L2, CAD,
BAZ1B, FASN, SF3B1, COPA, BRD8, NAGPA

Targets supported by HITS-CLIP, RNA-Seq (205):
ABCB10, ABL1, ABR, ADGRL2, AGFG1, ALDH18A1, ALKBH5, AMIGO2, AMOTL2, ANKFY1, AP5M1, ARF6, ARFIP1, ARMCX2, ASAP3, ATF6, ATP13A2, ATP2B4, ATP8B2, ATXN1, BAK1, BMPR2, BRF2, BRPF3, CAB39,
CAPRIN1, CBL, CCSER2, CDC42EP2, CDCA7L, CDH2, CDK16, CDS2, CEP170, CLCN5, CLIP2, CLOCK, CLPB, CNPPD1, COL12A1, COL5A1, CORO1C, CPNE2, CRIM1, CRTC1, CYTH1, DENND11, DENND2B, DENND5B, DERL2,
DESI1, DNAJC3, DPY19L1, DUSP7, EEF1A2, EFEMP1, EMP1, EPAS1, ERI3, ETS2, ETV6, EXTL2, FBXW2, FGFR1, FLNB, FN1, FOXP1, FRAS1, FRMD8, FSTL1, GABPA, GABRQ, GPR176, GRB10, GREM1,
GSN, GSR, HELZ, HNRNPUL2, IFNAR2, IGFBP5, IGSF3, IL6ST, INTS3, ITGA5, JAK1, KCTD16, LAMB1, LIMA1, LIMK1, LMBR1, LNPEP, LOX, LOXL2, LUM, MAMLD1, MAPRE1, MARCKSL1, MECOM, MED1,
MED14, MOSPD2, MRC2, MRPL19, MTCL1, MTMR12, NAB1, NAV2, NCEH1, NET1, NFRKB, NIBAN1, NOTCH3, NPNT, NRCAM, NRP1, NSUN4, OSBPL8, OSMR, P2RY11, PAM, PATZ1, PDPR, PFDN1, PGAP1,
PGAP6, PGRMC2, PHLDA1, PIK3R1, PLOD2, PLS3, PODXL, POLR1F, PPM1H, PTK2, PTK7, PTPA, PTPN9, PTPRF, PTTG1IP, PWWP2A, PXDN, R3HDM1, RAD17, RAPGEF2, RFWD3, RHOBTB3, RIC1, RIGI, RND3,
RNF182, RNF185, RNF2, RPS6KA3, RYK, SAPCD2, SAR1A, SC5D, SCAMP1, SCAMP4, SERINC3, SERPINE1, SIPA1L2, SLC18B1, SLC2A1, SLC30A9, SMPD1, SORL1, SPIRE1, SREBF2, SS18L1, STAM, STARD3, STXBP5, SUDS3,
SUN2, SUSD5, SYDE1, SYNPO, TAF9B, TEAD1, TEAD4, TGFB2, TLE5, TLNRD1, TMBIM1, TMEM248, TMEM41B, TNIK, TOMM20, TP53RK, TRAFD1, TRIM2, TRIM44, TXLNA, UBE2J1, UBFD1, UBXN2B, VASN, WDR6,
WWC3, XPO4, ZBED6, ZCCHC10, ZDHHC8

Targets supported by HITS-CLIP, RNA-Seq, pSILAC (2):
- DDB1 (damage specific DNA binding protein 1)
- PDXK (pyridoxal kinase)

Targets supported by HITS-CLIP, RNA-Seq, qCLASH (15):
MAP4K4, CCNJ, ARPC5, FBXW5, AJUBA, PSMB8, HEG1, ARHGEF12, PGGT1B, TGM2, PPP4R1, SLF2, PIP4K2A, DGKH, NR2F6

Targets supported by HITS-CLIP, pSILAC (4):
- GBF1 (golgi brefeldin A resistant guanine nucleotide exchange factor 1)
- HEATR6 (HEAT repeat containing 6)
- HNRNPL (heterogeneous nuclear ribonucleoprotein L)
- MTHFD1 (methylenetetrahydrofolate dehydrogenase, cyclohydrolase and formyltetrahydrofolate synthetase 1)

Targets supported by HITS-CLIP, qCLASH (47):
HEXIM1, LEO1, NYAP1, ELP2, BICC1, UCHL1, SLC35F5, EPS15, SNRPB, NPC1, PWP1, NHERF1, SOX12, SLC25A5, SSH1, HDAC6, UBR5, RIOX1, GLB1, APAF1, CASK, OGT, SRGAP1, IPO13, DCAF15

microRNA: hsa-miR-193b-3p
